dosage compensation complex assembly
Drosophila melanogaster, Gene Ontology annotations

The aggregation, arrangement and bonding together of proteins on DNA or RNA to form the complex that mediates dosage compensation on one or more X chromosomes.

Identifier: GO:0042714
Parent terms: is a protein-containing complex assembly; part of sex-chromosome dosage compensation
Aspect: biological process
Evidence codes: IDA direct assay; IMP mutant phenotype

Genes annotated directly (2):
- mle (maleless): involved in, IDA PMID:26545078
- Unr (Upstream of N-ras): involved in, IMP PMID:19168682; IDA PMID:25158899
